Gene set: rough coat
Species: Mus musculus (genes given as human orthologs)
Database: Harmonizome dataset MPO Gene-Phenotype Associations
Description: coat does not have the usual smooth appearance (Mammalian Phenotype Ontology, MP_0010179)
Link: http://www.informatics.jax.org/searches/Phat.cgi?id=MP:0010179
Set type: phenotype
Association: gene-phenotype associations from phenotyping studies of knockout mice
Measurement: association by various assays depending on phenotype

Genes (19):
- KRT25 (keratin 25)
- LMNA (lamin A/C)
- PRSS8 (serine protease 8)
- NFKB1 (nuclear factor kappa B subunit 1)
- MPZL3 (myelin protein zero like 3)
- INHBA (inhibin subunit beta A)
- DSG4 (desmoglein 4)
- ZDHHC13 (zDHHC palmitoyltransferase 13)
- FBLN5 (fibulin 5)
- KRT75 (keratin 75)
- NCOA3 (nuclear receptor coactivator 3)
- AGPAT2 (1-acylglycerol-3-phosphate O-acyltransferase 2)
- SQSTM1 (sequestosome 1)
- EPG5 (ectopic P-granules 5 autophagy tethering factor)
- KRT71 (keratin 71)
- GOLM1 (golgi membrane protein 1)
- KRT76 (keratin 76)
- CTSV (cathepsin V)
- KMT2A (lysine methyltransferase 2A)
